Organism: Homo sapiens
Source: Enrichr library Jensen TISSUES
Set type: genes or proteins expressed in a tissue or cell type
Resource: http://tissues.jensenlab.org/

Genes (10):
PROKR2, TRK-CTT2, GNG8, PPY, NUP188, LHX3, NEUROG3, FSHB, TRMT6, PAX4

Gene set: Gonadotrophic_cell
